# UAUAAUA

Organism: Homo sapiens
Source: miEAA, miRBase Seed family mature

microRNAs (2):
- hsa-miR-374b-5p
- hsa-miR-374a-5p
